Set: MITOCHONDRIAL ENVELOPE
Species: Homo sapiens
Database: Enrichr library COMPARTMENTS Curated 2025
Set type: proteins located in a subcellular compartment
Resource: https://compartments.jensenlab.org/Search

Genes (645):
KMO, CLPX, MRPS27, MRPL19, APP, FUNDC2, MRPL4, SPATA18, MRPS2, QTRT2, SLC25A32, GADD45GIP1, UCP2, AIFM1, MRPL16, MRPL15, THOP1, MRPS18C, SPIRE1, DMPK, BCL2L2-PABPN1, SMIM26, ETFDH, SLC25A16, CHCHD2,
ENDOG, ATP5F1E, KGD4, MRPL1, APOO, SLC30A2, MRPS24, NLN, MRPS21, TMEM65, TYMS, PDSS1, TIMM8B, COQ3, RCC1L, UQCC1, TPGS1, ZNFX1, SLC22A14, MPC1L, BCL2L11, UBB, COQ5, TOMM20, MRPL17,
PLD6, MPC2, NNT, ROMO1, MRPL55, ATP5PB, NDUFA12, CCNI, SMIM20, GPAT2, MRPS6, SLC25A19, CYP1A1, ATPAF1, SLC22A4, SLC25A42, NDUFS5, PPOX, ATP5F1B, ATCAY, SLC25A46, SMDT1, MRPL46, PPP2R2B, SLC25A37,
MRPS23, BCL2, DIABLO, TOMM20L, COX7C, SLC25A14, MRPS18A, REXO2, GDAP1, MRPL40, COX11, SLC25A2, SLC25A27, CHCHD6, AIFM3, SMIM30, NDUFS7, GRPEL1, CYP2E1, UQCR11, ATAD3A, SLC25A33, ATP5MGL, MRPL47, SLC25A3,
MRPL48, PANK2, ATP5MC2, TOMM40L, HSPA9, NDUFAF1, BCL2A1, SLC25A20, NDUFB7, MYO19, BCL2L2, AGK, CPT2, RAC2, NDUFA13, MAOA, TIMM44, COQ7, NDUFA2, SURF1, ATP5MK, SLC25A12, ACACB, UBC, TSPO,
MRPL35, TIMM13, NDUFB5, ALAS2, NDUFA9, MICU2, TOMM40, SFXN4, BNIP3, UQCC5, LETM1, CPT1B, ATP5PD, COA7, SAMM50, PRODH, MED12, NME6, MRPL44, COX10, MICOS13, TIMM23, ATAD1, STOML2, SDHB,
COX8C, PAM16, HTRA2, MRPL38, DMAC2L, DHFR2, ATP5PF, CASP8, MRPL49, ACADM, MUL1, RHOT1, TMEM11, ATP5MJ, TRIAP1, SCO1, MAPK8IP1, PLA2G4A, CHCHD5, CKMT1A, ATP5MC1, QTRT1, TIMM17B, SLC44A1, CRLS1,
APOOL, ATP5MG, VPS13C, RSAD2, MRPL30, RDH13, CISD1, ARL2, BCS1L, PRELID1, COX16, HADHA, SLC25A4, BDH1, TRAP1, TMEM126A, RTN4IP1, AFG3L2, COX20, TMEM177, TMEM242, PHB1, CYP27B1, NDUFC1, COX6A1,
TIGAR, FOXO3, GRK2, SLC25A13, COX7B, DCAKD, STMP1, MRPL24, NDUFV2, COX7A1, FATE1, NEU4, SLC25A22, NDUFA7, SLC8A3, MIEF2, IFI27L2, DELE1, NME3, IRGM, STING1, OMA1, ASPNAT, HIGD1A, MTG2,
SLC8B1, PMAIP1, NDUFB8, NDUFAF2, MCUR1, RNF144B, TAMM41, UQCRC1, SLC30A9, EXOG, SLC25A15, GCAT, PET100, NDUFS2, TRMT10B, COX19, RNASE3, SIRT5, EXD2, MRPL52, MRPL32, IKBKE, TMEM126B, MPV17, BAK1,
CIDEA, MRPS18B, COQ10B, PLA2G4C, COX6B1, AGPAT5, SLC25A38, MTCH2, NDUFA11, COASY, MTFP1, MRPL53, MSTO1, CPOX, MRPS26, FZD9, NDUFC2, AFG1L, MRPS15, ACSL4, MTX3, ATPSCKMT, MRPS30, MRPL39, COX5B,
TMEM223, PRELID3A, UQCRFS1, SLC25A29, FLVCR2, MRPL9, DNAJC11, TOMM7, MRPS9, GRPEL2, HOOK2, SLC25A21, CYP11A1, SLC25A10, SDHC, NDUFV1, MARCHF5, CPT1A, SLC9B2, COX6B2, NDUFA8, CISD2, FKBP8, RHOT2, MGST3,
DHODH, DNAJC19, PINK1, MPC1, VDAC3, MRPS25, BAD, NDUFA3, ALDH18A1, LDHD, SEPTIN4, MTERF3, TIMMDC1, AKT1, ATXN3, TIMM22, ATP5MF, NDUFAF4, HSD3B1, CHCHD10, COA4, HADHB, MRPL58, COQ2, TIMM17A,
MRPL18, PIGBOS1, IMMP1L, RPS3, NDUFB4, TOMM22, YME1L1, ARMC12, MRPL43, CIBAR1, TIMM23B, ABCB8, MRPS22, SLC25A1, MRPL41, ACAD11, SFXN2, OXA1L, MRPL33, BNIP1, ATP5F1D, NDUFB11, UQCC3, ATPAF2, NDUFS6,
LYRM7, MRPS35, NDUFB1, SLC25A31, BCL2L1, BCL2L10, SFXN1, DNAJC30, IMMP2L, COX8A, UQCRH, MTX2, GPD2, SPART, PLA2G4B, MGARP, BOK, MRPL3, NDUFB3, COX4I1, AURKAIP1, SYNJ2BP, FLVCR1, ABCD1, COA1,
NDUFS3, COA5, FUNDC1, SRC, NDUFAB1, SDHD, COQ6, MFN1, STARD13, CYB5B, GDNF, MFF, MRPL45, COQ9, ATP5MC3, SLC25A47, PMPCA, ACADVL, CYP11B2, SLC41A3, CYB5A, NDUFS4, COA3, HSPD1, HSD3B2,
CHCHD3, CYCS, MYOC, PLEKHN1, SLC25A39, MRPL36, RMDN3, UQCRB, SLC25A6, UBA52, MRPL37, FOXRED1, TMEM14C, SLC35A4, SLC25A51, SDHAF3, MFN2, RAB11FIP5, COX6C, PPIF, COXFA4, FBXL4, SLC25A26, NDUFAF6, RARS2,
BBC3, TMEM14A, OGDH, BPHL, BLOC1S1, MAPKAP1, SLC25A28, L2HGDH, MTARC1, ADAP2, SDHA, NRAS, TIMM9, CABS1, DNAJC15, MRPS5, KCNK9, COX15, PTRH2, UCP1, COQ4, ALPL, ERAL1, BNIP3L, HINT2,
CYP11B1, PGRMC1, FIS1, SLC25A11, ECSIT, AK2, NDUFS8, MAVS, MICU1, CKMT2, ABCB10, LRRK2, LGALS3, SFXN5, ACSL3, SHMT2, PNPT1, ARL2BP, USP30, UQCR10, PTCD3, MTG1, TMEM186, NLRX1, PDE2A,
MTARC2, GK2, SPATA19, IFI27L1, UQCRQ, HMOX1, MRPS16, ATP5F1A, PDSS2, RPS6KB1, IFI6, VDAC1, MRPS31, RHOD, MRPL57, SOD1, TMEM14B, COX6A2, GATM, TUFM, SLC25A5, CLPB, NDUFV3, MCUB, MRPL13,
CHCHD4, TIMM29, TMEM160, NDUFB10, COX14, AMBRA1, MTX1, ANGEL1, VPS13A, NDUFAF3, LPIN1, ABCB7, ACSL1, AGPAT4, NIPSNAP2, COA8, CYP24A1, PLSCR3, MRPL51, SLC22A3, MPV17L2, RAB32, GPER1, VAT1, PGAM5,
BECN1, PRELID3B, CMC4, ULK1, CYB5R3, IMMT, ATP5PO, TOMM70, COA6, SLC39A9, NDUFB6, NDUFB2, STARD7, WWTR1, CHDH, MRPL50, CHCHD1, PHB2, DARS2, COX17, SLC25A18, MOAP1, PRELID2, SCO2, NDUFS1,
COX18, NDUFA1, HAX1, NDUFB9, UQCC2, MCL1, EFHD1, MICOS10, TIMM10B, MIMS2, NGRN, YWHAE, NDUFA5, SLC29A3, CD163L1, NME4, MRPL23, TIMM10, BAX, MRPL20, COX5A, UQCRC2, ACAD9, CEP89, CKMT1B,
ATP5F1C, TIMM8A, CLU, VDAC2, MIURF, SPG7, MICU3, DMAC1, MRS2, SQOR, MRPS17, MCU, CCDC51, MRPS34, BMF, TOMM5, MRPL34, PRODH2, MRPS11, MRPS10, MRPL42, TOMM6, GPAM, COX4I2, MRPL10,
MRPL12, COQ10A, GSDMD, MRPL11, MRPL54, DNM1L, TOMM34, ATP5ME, MRPS33, DLGAP3, AQP8, TIMM50, MAIP1, NDUFA10, TMEM70, TIMM21, CDS2, RPS27A, TTC19, SFXN3, VRK2, COX7A2, MRPL14, COX7A2L, AIFM2,
MTLN, PRNP, UFL1, ADCK1, MRPS14, HCCS, MRPS7, UCP3, MRPL21, TRABD, NDUFA6, PARL, NDUFAF5, MAOB, GHITM, BID, SLC44A2, FECH, IFI27, ABCB6
